Organism: Danio rerio
Source: Alliance of Genome Resources disease annotations
Evidence codes: IEA electronic annotation

Associated genes (2):
- dsg2l (desmoglein 2 like): implicated via orthology, IEA based on DSG2 (Hsa), Dsg2 (Mmu)
- dsg2.1 (desmoglein 2, tandem duplicate 1): implicated via orthology, IEA based on DSG2 (Hsa), Dsg2 (Mmu)

Disease: arrhythmogenic right ventricular dysplasia 10
An arrhythmogenic right ventricular dysplasia that has material basis in heterozygous mutation in the desmoglein-2 gene (DSG2) on chromosome 18q12.
Identifier: DOID:0110081
Synonyms: arrhythmogenic right ventricular cardiomyopathy 10; arrhythmogenic right ventricular cardiomyopathy, type 10; ARVC10; ARVD10; familial arrhythmogenic right ventricular dysplasia 10
Parent terms: is a arrhythmogenic right ventricular cardiomyopathy; is a autosomal dominant disease
